cataract 1 multiple types
Xenopus tropicalis, Alliance of Genome Resources disease annotations

A cataract that has material basis in heterozygous mutation in the gene encoding the alpha-8 subunit of the gap junction protein (GJA8) on chromosome 1q21.

Identifier: DOID:0110231
Synonyms: CAE1; CATARACT 1, MULTIPLE TYPES, WITH OR WITHOUT MICROCORNEA; Cataract, Duffy-Linked; Cataract, Zonular Pulverulent 1; CTRCT1; CZP
Parent terms: is a autosomal dominant disease; is a cataract
Evidence codes: IEA electronic annotation

Associated genes (1):
- gja8 (gap junction protein alpha 8): implicated via orthology, IEA based on GJA8 (Hsa), Gja8 (Mmu), Gja8 (Rno)
